Phenotype: Cerebellar calcifications
Species: Homo sapiens
Database: Human Phenotype Ontology gene annotations
Identifier: HP:0007352
Parent terms: is a Abnormal cerebellum morphology; is a Ectopic calcification
Child terms with annotated genes: Cerebellar dentate nucleus calcification (10)

Genes with this phenotype in their diseases (12):
- PDGFRB (platelet derived growth factor receptor beta): Bilateral striopallidodentate calcinosis (ORPHA:1980, occasional)
- XPR1 (xenotropic and polytropic retrovirus receptor 1): Bilateral striopallidodentate calcinosis (ORPHA:1980, occasional)
- CMPK2 (cytidine/uridine monophosphate kinase 2): Bilateral striopallidodentate calcinosis (ORPHA:1980, occasional); Idiopathic Basal Ganglia Calcification 10 (OMIM:621018, 3/3)
- TREX1 (three prime repair exonuclease 1): Aicardi-Goutieres syndrome 1 (OMIM:225750, 1/1)
- RRP12 (ribosomal RNA processing 12 homolog): Bilateral striopallidodentate calcinosis (ORPHA:1980, occasional); Idiopathic Basal Ganglia Calcification 11 (OMIM:621452, 4/4)
- RBBP8 (RB binding protein 8, endonuclease): Seckel syndrome 2 (OMIM:606744, 1/1)
- PDGFB (platelet derived growth factor subunit B): Bilateral striopallidodentate calcinosis (ORPHA:1980, occasional); basal ganglia calcification, idiopathic, 5 (OMIM:615483, 11/31)
- ERCC6 (ERCC excision repair 6, chromatin remodeling factor): Cockayne syndrome type 2 (OMIM:133540)
- MYORG (myogenesis regulating glycosidase): Bilateral striopallidodentate calcinosis (ORPHA:1980, occasional)
- JAM2 (junctional adhesion molecule 2): basal ganglia calcification, idiopathic, 8, autosomal recessive (OMIM:618824, 6/7); Bilateral striopallidodentate calcinosis (ORPHA:1980, occasional)
- NAA60 (N-alpha-acetyltransferase 60, NatF catalytic subunit): Bilateral striopallidodentate calcinosis (ORPHA:1980, occasional); basal ganglia calcification, idiopathic, 9, autosomal recessive (OMIM:620786, 6/9)
- SLC20A2 (solute carrier family 20 member 2): Bilateral striopallidodentate calcinosis (ORPHA:1980, occasional)

Further genes annotated to more specific terms (2):
- ERCC8 (ERCC excision repair 8, CSA ubiquitin ligase complex subunit)
- SNORD118 (small nucleolar RNA, C/D box 118)
